Organism: Homo sapiens
Source: Human Phenotype Ontology gene annotations

Genes with this phenotype in their diseases (1):
- TRANK1 (tetratricopeptide repeat and ankyrin repeat containing 1): Kleine-Levin syndrome (ORPHA:33543, occasional)

Phenotype: Hot flashes
Sudden feelings of warmth that are generally most pronounced over the face, neck and chest.
Identifier: HP:0031217
Parent terms: is a Constitutional symptom
